Gene list: positive regulation of lamellipodium assembly (GO:0010592)
Species: Drosophila melanogaster
Database: FlyEnrichr library GO Biological Process 2018
Set type: genes annotated to a Gene Ontology biological process

Genes (9):
- Abl (Abl tyrosine kinase)
- par-6 (par-6)
- Cdc42 (Cell division cycle 42)
- psidin (phagocyte signaling impaired)
- SCAR (SCAR)
- HSPC300 (Haematopoietic stem/progenitor cell protein 300)
- Arp3 (Actin-related protein 3)
- aPKC (atypical protein kinase C)
- hep (hemipterous)
